# PMC3584681 F2

Organism: Homo sapiens
Source: Enrichr library PFOCR Pathways 2023
Set type: genes read from a pathway figure of a published paper
Resource: https://pfocr.wikipathways.org/

Genes (11):
BCL10 CARD9 IRF3 MAL MYD88 NLRP3 RELB TH TLR2 TLR4 UNK

Study: PMC3584681
